Organism: Homo sapiens
Source: Probes & Drugs

Targets (7):
- KDM4E (lysine demethylase 4E): biochemical pActivity 4.45
- HPGD (15-hydroxyprostaglandin dehydrogenase): biochemical pActivity 4.45
- NPC1 (NPC intracellular cholesterol transporter 1): biochemical pActivity 5.45
- KMT2A (lysine methyltransferase 2A): biochemical pActivity 5.0
- FGFR1 (fibroblast growth factor receptor 1): cellular pActivity 4.57
- RORC (RAR related orphan receptor C): biochemical pActivity 5.3
- ALDH1A1 (aldehyde dehydrogenase 1 family member A1): biochemical pActivity 4.45

Compound: WAY-353890
